Organism: Schizosaccharomyces pombe
Source: PomBase single-locus phenotype annotations

Genes whose perturbation gives this phenotype (1):
- atf1 (Atf-CREB family transcription factor Atf1): atf1delta (deletion, quantitative PCR) PMID:25122751

Phenotype: increased nucleosome occupancy at CRE site
A cellular process phenotype observed in the vegetative growth phase of the life cycle in which nucleosome occupancy is greater than normal at promoters containing CRE sites. Nucleosome occupancy measures the tendency for DNA in a given region to be packaged into nucleosomes.
Identifier: FYPO:0003909
Synonyms: increased nucleosome occupancy at CRE site during vegetative growth
Parent terms: is a abnormal nucleosome positioning at stress response genes
